Set: ckb
Organism: Homo sapiens
Source: Harmonizome dataset GeneRIF Biological Term Annotations
Set type: biological term
Association: gene-biological term associations from literature-supported statements describing functions of genes
Measurement: association by literature curation
creatine kinase, brain. The protein encoded by this gene is a cytoplasmic enzyme involved in energy homeostasis. The encoded protein reversibly catalyzes the transfer of phosphate between ATP and various phosphogens such as creatine phosphate. It acts as a homodimer in brain as well as in other tissues, and as a heterodimer with a similar muscle isozyme in heart. The encoded protein is a member of the ATP:guanido phosphotransferase protein family. A pseudogene of this gene has been characterized. [provided by RefSeq, Jul 2008] (NCBI Entrez Gene Database, 1152)

Genes (5):
- RBP3 (retinol binding protein 3)
- CKB (creatine kinase B)
- AGL (amylo-alpha-1,6-glucosidase and 4-alpha-glucanotransferase)
- TPI1 (triosephosphate isomerase 1)
- ASB9 (ankyrin repeat and SOCS box containing 9)
